microRNA set: CAPN5
Species: Homo sapiens
Database: miEAA, NPInter mature

microRNAs (19):
hsa-miR-148b-3p, hsa-miR-214-3p, hsa-miR-30a-3p, hsa-miR-30b-3p, hsa-miR-30c-1-3p, hsa-miR-30d-3p, hsa-miR-30e-3p, hsa-miR-3184-5p, hsa-miR-34a-3p, hsa-miR-34c-3p, hsa-miR-423-3p, hsa-miR-449a, hsa-miR-449b-3p, hsa-miR-455-3p, hsa-miR-489-3p, hsa-miR-519a-3p, hsa-miR-519b-3p, hsa-miR-519c-3p, hsa-miR-761
